Transcription factor: BHLHE40 (basic helix-loop-helix family member e40) (part 5 of 6)
Species: Homo sapiens
Database: UniBind robust binding sites
Method: ChIP-seq peaks with a well-placed motif match, within 1000 bases of a transcription start site; from most of the collection's experiments

Genes with a site, most supported first, continued:
DIP2C-AS2 ENSG00000234556 ENSG00000231743 LOC124902532 AL356433.1 ENSG00000289994 ENSG00000229672 KLF6 ENSG00000288755 AL513303.1 ENSG00000233117 LINC00703 TUBAL3 LOC105376381 ENSG00000232807 PRKCQ PRKCQ-AS1 LINC00707 ENSG00000285988 ENSG00000278982 ENSG00000289239 LINC02642 ENSG00000230121 TAF3 AL390294.1
PROSER2-AS1 SEC61A2 MIR548AK CAMK1D ENSG00000289395 RNU6ATAC39P BEND7 ENSG00000227175 ENSG00000235410 MIR4293 HSPA14 MSANTD7 MEIG1 ACBD7 FAM171A1 C1QL3 AL353576.1 VIM SLC39A12-AS1 PIP4K2A ARHGAP21 APBB1IP ENSG00000236894 ABI1 MKX
ODAD2 AL390866.1 ENSG00000237746 RNU6-1067P MTPAP ENSG00000241621 ZEB1 ZEB1-AS1 ENSG00000237797 ENSG00000289412 ENSG00000233387 MIR3611 MIR4683 ENSG00000287528 AL355300.1 AL157387.1 ZNF37A ENSG00000283930 LINC02623 LINC01264 CSGALNACT2 CSGALNACT2-DT FXYD4 ENSG00000226808 AL137026.1
DEPP1 ENSG00000289636 ENSG00000254929 ENSG00000226964 FRMPD2 AC069547.2 AL589794.2 PRKG1 ZWINT LOC124902546 UBE2D1 BICC1 ANK3 ZNF365 ENSG00000285837 LOC283045 AC067751.1 AC022387.2 ENSG00000270352 LOC124902439 LRRTM3 ENSG00000289325 DNAJC12 MYPN ENSG00000213025
STOX1 KIFBP RPS12P17 NEUROG3 LOC101929021 AIFM2 NPFFR1 ADAMTS14 AC073176.2 UNC5B-AS1 SLC29A3 CDH23 CHST3 DNAJB12 ENSG00000231471 PPP3CB PPP3CB-AS1 USP54 AC073389.1 RNA5SP320 PLAU AC063962.1 ZNF503-AS1 RNA5SP321 KCNMA1
ENSG00000277981 DLG5 ENSG00000233871 AL583852.1 ZMIZ1 ENSG00000234382 SH2D4B RPS7P9 AC069540.2 GPR15LG CERNA2 RGR GRID1 AL844892.2 LOC124902473 OPN4 ENSG00000289258 LDB3 SNCG ATAD1 CFL1P1 SLC16A12 KIF20B AL157400.3 HECTD2
ENSG00000285846 AL358613.2 MYOF CEP55 AL157396.1 PLCE1 PLCE1-AS1 PAWRP1 ENSG00000234026 PDLIM1 CCNJ ZNF518A AC021037.1 OPALIN PIK3AP1 ARHGAP19 ARHGAP19-SLIT1 PYROXD2 GOT1 GOT1-DT ABCC2 BLOC1S2 SEC31B PAX2 SEMA4G
AL133215.1 PDZD7 OGA KCNIP2 NOLC1 PITX3 PCGF6 TAF5 CALHM2 ENSG00000234699 CALHM1 SH3PXD2A COL17A1 MIR609 CFAP43 AL360182.2 LOC105378482 SMC3 ENSG00000289954 ZDHHC6 VTI1A ENSG00000234393 ADRB1 AFAP1L2 FHIP2A
PNLIPRP2 ENSG00000258114 RPS8P4 LINC02930 AC063960.2 RNU6-728P LINC02641 EEF1AKMT2 ENSG00000258539 MIR4296 ENSG00000214298 FANK1-AS1 ADAM12 AL589787.2 DOCK1 MKI67 ENSG00000283141 LRRC27 ENSG00000234311 ENSG00000289039 ENSG00000289633 RPL5P28 UTF1 MIR202HG MIR202
AL592071.1 CALY ENSG00000254536 SIRT3 IRF7 CDHR5 DRD4 EPS8L2 TALDO1 PNPLA2 BRSK2 AC051649.1 PRR33 TSPAN32 C11orf21 RPL26P30 ENSG00000290075 KCNQ1 KCNQ1-AS1 LOC101927708 ENSG00000284639 ART1 RHOG AC090587.2 TRIM21
ENSG00000291144 OR51D1 MMP26 OR51T1 ENSG00000285498 TRIM34 LOC644169 ENSG00000285338 MRPL17 RIC3 RIC3-DT AKIP1 NRIP3 NRIP3-DT SWAP70 RNF141 IRAG1-AS1 IRAG1 ZBED5 ZBED5-AS1 USP47 DKK3 AC124276.1 MIR6124 ENSG00000254680
PARVA LINC00958 BTBD10 AC021269.3 PSMA1 PDE3B CALCB ENSG00000289116 MIR6073 RPS13 NUCB2 KCNC1 SAA2 LDHC ENSG00000256282 ENSG00000255270 ENSG00000270607 FANCF LUZP2 ANO3 LGR4 LGR4-AS1 AC090791.1 PAX6 ENSG00000281880
ENSG00000285283 LOC124902847 KIAA1549L C11orf91 ENSG00000284969 FBXO3 LINC02722 ENSG00000220204 CAT EHF PDHX APIP AL135934.1 LDLRAD3 AL136146.2 ALKBH3 ENSG00000246250 C11orf96 AC087521.1 EXT2 PRDM11 AC044839.2 PEX16 LRP4 CSTPP1
NR1H3 ACP2 MIR4487 AC090559.2 CELF1 PTPMT1 KBTBD4 NDUFS3 AGBL2 OR9G4 ENSG00000254979 MIR130AHG SELENOH ENSG00000254732 OR5BC1P ENSG00000280010 ENSG00000288788 AP002358.1 LOC102723575 PATL1-DT RN7SKP192 AP000640.1 MS4A10 TMEM132A ENSG00000256196
TMEM138 SAXO4 LOC105369329 RPLP0P2 BEST1 ENSG00000254454 LRRN4CL BSCL2 POLR2G TMEM179B AP001160.3 TMEM223 MIR6514 STX5 STX5-DT TEX54 ENSG00000285388 LGALS12 PLAAT3 ZFTA RNU6-45P OTUB1 FLRT1 AP000721.2 BAD
GPR137 CCDC88B LOC102723878 LINC02724 MAP4K2 RPS16P6 NAALADL1 VPS51 TM7SF2 AP003068.1 ENSG00000278952 CAPN1 CAPN1-AS1 LOC105369344 MIR612 ENSG00000275948 ENSG00000289339 EHBP1L1 MAP3K11 SIPA1 OVOL1 MUS81 EFEMP2 BRMS1 SLC29A2
CCS CCDC87 TOP6BL PPP1CA CARNS1 PTPRCAP CDK2AP2 ENSG00000289343 AP003385.3 TCIRG1 C11orf24 LOC105369363 LRP5 MRGPRF MRGPRF-AS1 LOC338694 ENSG00000260877 AP000439.3 ANO1 MIR3664 AP003783.1 ENSG00000228286 CLPB MIR4692 C2CD3
PPME1 MIR4696 SPCS2 XRRA1 RPS3 SNORD15A GDPD5 ENSG00000255326 AP000785.1 WNT11 LINC02761 EMSY EMSY-DT AP003119.1 GDPD4 INTS4 ENSG00000254829 USP35 KCTD21 TENM4-AS1 ENSG00000255051 ANKRD42 ANKRD42-DT RAB38 GRM5
AP003718.1 DEUP1 VSTM5 C11orf97 PIWIL4 AMOTL1 ENSG00000245552 FAM76B MTMR2 MAML2 CCDC82 JRKL PGR ENSG00000282728 MMP7 MMP20 CASP4 GRIA4 ALKBH8 ENSG00000270969 ELMOD1 NPAT AP003123.1 ENSG00000270423 LOC102723966
POU2AF3 LOC100132078 CRYAB HSPB2 HSPB2-C11orf52 RPL23AP62 ZPR1 APOA5 PAFAH1B2 TAGLN ENSG00000280143 SCN4B JAML CD3D UBE4A ATP5MG AP001267.1 ENSG00000285827 ARCN1 ENSG00000255239 DDX6 AP004609.3 AP004609.1 CENATAC ENSG00000255121
RPS25 TRAPPC4 ENSG00000283704 HYOU1 HMBS MCAM ENSG00000255377 ENSG00000289553 LOC107984399 ENSG00000271022 JHY HSPA8 CLMP OR8F1P OR8G2P OR8G7P NRGN VSIG2 ESAM MSANTD2 MSANTD2-AS1 ROBO3 LOC403312 DDX25 AP000821.1
DCPS TIRAP-AS1 ENSG00000278215 ENSG00000279358 LOC105369558 LOC101929538 ENSG00000288975 KCNJ1 KCNJ5 ENSG00000289223 ST14 LINC02873 NTM-AS3 NTM AP004606.1 ENSG00000254481 GLB1L2 LINC02706 ENSG00000255327 ENSG00000256540 ENSG00000256672 LINC00942 WNT5B LINC00940 DCP1B
AC005342.1 ENSG00000256721 AC005293.1 ENSG00000256769 ENSG00000246627 LINC02371 AC005841.1 NRIP2 TULP3 TSPAN9 AC005865.2 ENSG00000291189 RNU6-174P TIGAR AKAP3 NDUFA9 ENSG00000255639 AC005906.3 NTF3 CD9 ENSG00000269968 IFFO1 ACRBP RN7SL380P P3H3
USP5 TPI1 LRRC23 ENSG00000111671 RPL13P5 ATN1 LOC100419928 AC006517.2 SLC2A3 ENSG00000255581 LINC02449 FAM86FP AC092745.5 ENSG00000284687 LINC00937 ENSG00000284673 PHC1 AC006581.2 ENSG00000214826 LOC374443 LINC02366 LRP6 DUSP16 RPL37AP9 HEBP1
HTR7P1 AC023790.2 EMP1 AC022276.1 RNA5SP353 H2AJ ENSG00000289909 AC007655.1 ART4 RERG MGST1 CMAS ENSG00000278969 LINC02909 DNAI7 ETFRF1 SSPN SSPN-AS1 MED21 PPFIBP1 AC009509.2 PTHLH TMTC1 DDX11 DDX11-AS1
DENND5B-AS1 ENSG00000233381 ENSG00000276058 ENSG00000242314 RESF1 ENSG00000255760 RNA5SP357 LINC02406 LRRK2 LINC01779 LOC105369736 ENSG00000240759 ARID2 AC025031.4 LOC124902923 RPAP3 ENSG00000257433 AC121338.1 ASB8 ZNF641 AC090115.1 ADCY6 ADCY6-DT DHH TUBA1A
C1QL4 TMBIM6 FAIM2 CERS5 LARP4 LETMD1 TFCP2 SMAGP SCN8A AC068987.2 TMDD1 FIGNL2-DT TAMALIN NR4A1AS ENSG00000257137 LINC00592 ENSG00000257649 KRT78 MYG1 MYG1-AS1 HOXC11 ENSG00000251151 ENSG00000273049 HOXC9 HOXC-AS1
HOXC8 ENSG00000273046 LINC03234 LOC100240735 ZNF385A ENSG00000257390 IKZF4 ANKRD52 BAZ2A AC026120.3 LRP1-AS DTX3 ARHGEF25 ENSG00000224713 B4GALNT1 AGAP2-AS1 AVIL LOC101927608 ATP23 USP15 MIR6125 MON2 RXYLT1 LINC02454 ENSG00000256083
ENSG00000225422 GRIP1 IFNG-AS1 ENSG00000251301 YEATS4 BEST3 LGR5 AC011601.1 TPH2 TRHDE ENSG00000236333 GLIPR1 KRR1 PHLDA1-AS1 PHLDA1 ENSG00000257839 LNCOG AC124784.1 CSRP2 E2F7 NAV3 PAWR PPP1R12A PPP1R12A-AS1 SNRPGP20
ACSS3 AC010201.1 ENSG00000274647 ENSG00000289605 AC126175.2 ENSG00000258125 NUDT4 ENSG00000257252 CRADD PLXNC1 AC073655.3 AC073655.1 AC073655.2 USP44 SNRPF SNRPF-DT HAL ENSG00000257878 ELK3 RN7SKP11 AC007656.2 ENSG00000257920 AC016152.1 RNU4-41P TMPO
TMPO-AS1 ACTR6 ENSG00000257489 GOLGA2P5 DRAM1 ENSG00000257254 ENSG00000257994 HSP90B1 TTC41P MIR3652 ENSG00000279176 APPL2 AC078874.1 AC011595.2 NUAK1 ASCL4 ENSG00000258072 AC008119.1 SART3 AC087893.2 SVOP ENSG00000279630 UNG KCTD10 RN7SL769P
TCTN1 HVCN1 ENSG00000279925 PHETA1 LINC02356 BRAP ACAD10 RPL7AP60 HECTD4 RPL6 OAS1 AC004551.1 DTX1 SDS LINC01234 AC009731.1 TBX5 TBX5-AS1 TBX3-AS1 LOC124900329 AC009803.2 RPL36P15 KSR2 LOC105370024 HSPB8
ENSG00000213144 LINC00934 CIT GCN1 AC004263.1 CABP1-DT ACADS OASL2P AC069209.1 AC069209.2 CAMKK2 SETD1B LINC01089 HPD BCL7A MLXIP LRRC43 RSRC2 KNTC1 ARL6IP4 AC145423.3 TMED2 ENSG00000247373 ENSG00000278861 TCTN2
ENSG00000286092 DNAH10 ENSG00000256827 ENSG00000280354 AC073593.2 UBC ENSG00000256292 GLT1D1 RIMBP2 ENSG00000279650 ENSG00000279940 ENSG00000279993 AC073578.2 ENSG00000279455 ENSG00000279283 AC138466.3 AC138466.1 LINC02361 LRCOL1 RNU6-327P ZNF605 LOC124903064 ZNF140 ST6GALNAC4P1 GJB2
RNU4-9P SKA3 MRPL57 ZDHHC20 MICU2 SACS SPATA13 ENSG00000273628 WASF3 ENSG00000223782 RPL21 ENSG00000234772 ENSG00000275294 MTIF3 ENSG00000289827 LINC00543 FLT3 POMP ENSG00000289569 LINC00426 AL353648.1 ALOX5AP ENSG00000236094 B3GLCT FRY
AL138708.1 ENSG00000237637 N4BP2L1 ENSG00000234535 NBEA RFXAP SMAD9 UFM1 LINC00571 PROSER1 NHLRC3 FOXO1 MRPS31 ENSG00000288600 ENSG00000271216 EPSTI1 ENSG00000233821 AL162713.2 ENOX1 AL162713.1 ENSG00000280060 NRAD1 ENSG00000226519 ENSG00000289852 AL138963.4
LRCH1 AL157369.1 SUCLA2-AS1 ITM2B RCBTB2 AL157813.1 ENSG00000289900 AL161421.1 ENSG00000176882 SPRYD7 TRIM13 MIR3613 NEK5 LOC101929657 CNMD DIS3 PIBF1 TBC1D4 AL137244.1 KCTD12 RPL7P44 SLAIN1 MIR3665 POU4F1 SOX21
UGGT2 FTLP8 DOCK9 GPR183 ENSG00000280734 ENSG00000234354 TMTC4 ENSG00000289594 NALCN FGF14 AL138701.2 ENSG00000279157 NALF1 AL359436.1 LIG4 AL355974.2 LINC00396 LINC03082 COL4A2 COL4A1 MIR8073 COL4A2-AS2 ENSG00000289010 ENSG00000225760 AL139384.2
ENSG00000235280 ENSG00000289354 DCUN1D2 SLC9D1 ENSG00000233695 C13orf46 RASA3 UPF3A ENSG00000259060 RNASE1 RNASE7 RNASE8 NDRG2 ARHGEF40 HNRNPC RPGRIP1 TOX4 RAB2B SALL2 ENSG00000256385 TRAV6 TRAV22 TRAV32 TRAV33 TRAV36DV7
TRAJ58 TRAJ57 TRAJ50 TRAJ49 TRAJ41 TRAJ35 TRAJ36 MRPL52 LOC105370705 ACIN1 C14orf119 SLC7A8 PPP1R3E DHRS2 DHRS4L2 DHRS4L1 AL136419.3 CARMIL3 PSME1 TM9SF1 ENSG00000288820 TINF2 ENSG00000289979 CIDEB LTB4R2
RIPK3 LOC124903413 KHNYN CBLN3 CMA1 ENSG00000287481 RPL27P1 AL355112.1 AL352984.1 ARHGAP5 ENSG00000258655 ENSG00000289111 EGLN3 BAZ1A ENSG00000258493 AL133163.2 LINC00517 SEC23A SEC23A-AS1 GEMIN2 PNN PNN-AS1 DORIP1 ENSG00000258633 AL049870.3
FKBP3 FANCM ENSG00000258608 ENSG00000258568 KLHDC1 AL133485.3 TRIM9 ENSG00000258537 ENSG00000258981 PTGER2 ENSG00000289424 TXNDC16 GPR137C PSMC6 AL365295.1 CGRRF1 ENSG00000285774 ENSG00000271180 CCDC198 ARMH4 ARID4A PSMA3-AS1 DAAM1 GPR135 AL133299.1
DHRS7 RPL17P2 SIX1 ENSG00000258989 SYNE2 AKAP5 SPTB ENSG00000288779 TMEM229B PLEKHH1 PIGH RDH11 RPL12P7 AL133313.1 SLC39A9 ERH RPL7AP6 LOC646548 ENSG00000270610 COX16 ENSG00000275630 AC004817.3 SIPA1L1 SIPA1L1-AS1 RGS6
PSEN1 AC005225.2 MIR4505 MIDEAS-AS1 EIF2B2 ENSG00000258740 JDP2 ENSG00000259319 ENSG00000289918 BATF TGFB3 ESRRB ENSG00000289347 TMEM63C NGB AHSA1 VIPAS39 ISM2 NRXN3 ENSG00000284959 AL136040.2 ENSG00000289442 AL049775.2 AL049775.3 FLRT2
FLRT2-AS1 EML5 ENSG00000275198 AL139193.1 GPR68 AL135818.1 ENSG00000258446 PPP4R3A TRIP11 SLC24A4 LGMN ITPK1 MIR4506 PPP4R4 CLMN LINC02292 BDKRB1 AL049833.2 ENSG00000258511 AL162151.3 ENSG00000235785 SETD3 EML1 DEGS2 SLC25A47
BEGAIN DLK1 MEG3 ENSG00000274884 ENSG00000225746 RTL1 SNORD114-5 LOC124903418 LOC124903422 LOC105370670 ENSG00000259023 ENSG00000259088 AL137779.1 ENSG00000259161 RN7SL546P AMN ENSG00000270705 AL161669.3 MARK3 BAG5 COA8 ENSG00000256500 AL049840.5 ENSG00000258748 ENSG00000289840
INF2 LOC124903398 CRIP2 CRIP1 ENSG00000257341 ENSG00000230157 IGHA2 IGHG2 ENSG00000253755 IGHA1 IGHV3-7 IGHV3-15 IGHVIII-38-1 IGHV3-41 IGHV1-46 ENSG00000229092 IGHV3-53 IGHV4-55 IGHV3-64 IGHV3-71 IGHV3-72 AC026495.1 ENSG00000259098 ENSG00000276141 ENSG00000290399
LOC283683 ENSG00000277755 NIPA1 NIPA2 MKRN3 RNA5SP390 LINC02346 GABRB3 ENSG00000248334 GOLGA8M AC127522.1 ENSG00000259300 AC102941.1 LCIIAR FAN1 LINC03034 ENSG00000223509 LINC02256 ENSG00000259287 KATNBL1 ZNF770 NUTF2P6 CDIN1 ENSG00000261635 ENSG00000288808
TMCO5A AC116158.2 ENSG00000175779 ENSG00000259269 THBS1 FSIP1 LOC105370941 EIF2AK4 SRP14 SRP14-DT BMF ANKRD63 AC020658.5 ENSG00000259307 INAFM2 BAHD1 C15orf62 OIP5-AS1 ENSG00000259838 LOC105370792 PLA2G4D TMEM62 EPB42 ATP5PDP1 MFAP1
CTDSPL2 ENSG00000259595 RNU1-78P AC051619.6 SLC28A2-AS1 AC051619.11 AFG2B ENSG00000179362 SLC30A4 SEMA6D LOC124900354 FBN1 FBN1-DT RNA5SP394 GABPB1-IT1 SPPL2A AC020891.1 GLDN RPS13P8 BCL2L10 ENSG00000231169 ARPP19 RSL24D1 DNAAF4 DNAAF4-CCPG1
PYGO1 ENSG00000285805 RFX7 TEX9 MNS1 TCF12 ENSG00000285253 TCF12-DT LINC00926 GCOM1 MYZAP AC084781.1 LIPC-AS1 ENSG00000259353 ENSG00000259738 FAM81A GCNT3 GTF2A2 ENSG00000240163 ICE2 RORA-AS1 RORA ENSG00000259557 CA12 AC007950.2
RBPMS2 PIF1 AC013553.3 SNORA24B IGDCC4 DPP8 AC011939.2 RAB11A MEGF11 SNAPC5 SKOR1-AS1 LOC105370873 CORO2B SPESP1 SPESP1-NOX5 EWSAT1 AC027237.4 MIR629 ENSG00000259532 ENSG00000235420 AC064799.2 NR2E3 GRAMD2A AC100827.4 BBS4
HIGD2B CD276 LOXL1-AS1 PML ISLR2 SCAMP5 ENSG00000261779 ENSG00000260104 CSPG4 LINGO1 ENSG00000290664 TBC1D2B CHRNB4 ADAMTS7 MINAR1 ST20-MTHFS ENSG00000288604 BCL2A1 ABHD17C AC023302.1 STARD5 LOC105370921 ENSG00000289704 AP3B2 ENSG00000259315
ENSG00000279758 ENSG00000259404 ENSG00000259609 ENSG00000291062 AC115102.1 SLC28A1 ENSG00000291212 AC087286.4 ENSG00000259195 KLHL25 ENSG00000259676 MFGE8 ENSG00000279708 LOC105371031 RHCG TICRR WDR93 PEX11A MIR5094 IQGAP1 MAN2A2 PRC1 SLCO3A1 MCTP2 ENSG00000258773
LETR1 LOC105370997 SCDAL FAM169BP ASB7 AC015712.7 AC019254.1 OR4F13P FAM138E AC140725.1 MIR1302-10 WASH3P ENSG00000260803 ENSG00000226942 ENSG00000278995 HBM CAPN15 ENSG00000277142 MIR3176 PIGQ NHLRC4 ENSG00000279441 WDR24 Z92544.2 FBXL16
Z97653.1 ENSG00000279136 TPSG1 TPSP2 PERCC1 CCDC154 AL031600.3 TMEM204 NME3 MSRB1 SNORA64 NPW MIR1225 PKD1-AS1 MIR6511B1 CASKIN1 CCNF MIR6768 TEDC2-AS1 AC106820.4 PRSS21 MMP25 ZSCAN10 LOC124903629 ZNF205
AC108134.2 LINC00921 ENSG00000290183 ENSG00000263212 TRIDDENT AC005736.2 ROGDI VPS51P1 RBFOX1 ENSG00000140650 TMEM186 ENSG00000261810 GRIN2A AC027277.2 CLEC16A LOC105371083 ENSG00000262703 ZC3H7A AC010654.1 ENSG00000241932 SHISA9 AC003009.1 AC026401.1 AC130651.1 ABCC1
NOMO3 AC009152.6 NOMO2 AC130456.4 CCP110 IQCK-AS1 THUMPD1 ENSG00000275908 LDAF1 AC005632.6 AC005632.3 PDZD9 VWA3A LOC105371129 CDR2-DT SMG1P1 RRN3P3 ENSG00000291060 HS3ST2 LOC107984851 SCNN1G LOC124900377 ARHGAP17 ENSG00000262587 LCMT1P1
LCMT1 LCMT1-AS1 AQP8 AC109449.1 NUPR1 SULT1A2 ENSG00000278665 ENSG00000278725 SULT1A1 NPIPB8 PAWRP2 ATP2A1 ATP2A1-AS1 ENSG00000103472 ENSG00000284671 LOC101928188 AC009093.6 MVP ENSG00000279789 TMEM219 LOC112694756 TBC1D10B SEPTIN1 AC116348.1 ZNF747-DT
ENSG00000261459 ZNF764 CTF1 CTF2P FBXL19 FBXL19-AS1 SETD1A AC135048.3 ZNF646 KAT8 AC135050.5 ITGAD TGFB1I1 RNU6-845P ENSG00000261239 LOC100421259 MYLK3 GPT2 LINC02192 ENSG00000260450 ABCC11 LONP2 N4BP1 ENSG00000289119 CBLN1
SYNAGE ZNF423 AC007610.2 LOC124900375 ENSG00000260031 BRD7 AC007493.2 CYLD-AS1 RBL2 RPGRIP1L FTO MMP2 ENSG00000279030 MIR3935 OGFOD1 NUDT21 MT3 MT1E MT1JP MT1G MT1IP AC023825.2 CPNE2 ENSG00000260148 PLLP
ENSG00000288753 ENSG00000260545 GINS3 AC009118.2 CNOT1 CDH11 BEAN1-AS1 AC010542.2 CMTM2 ENSG00000260650 CA7 ENSG00000288854 ENSG00000265690 ELMO3 LRRC36 KCTD19 AGRP ENSG00000280214 ENKD1 C16orf86 NUTF2 ENSG00000263126 ENSG00000261884 SLC12A4 DPEP3
DPEP2NB AC020978.4 CDH3-AS1 RNA5SP429 TANGO6 VPS4A NIP7 COG8 CYB5B ENSG00000279815 TAT-AS1 ZNF821 IST1 LINC01572 ENSG00000261227 AC009120.5 RNU6-237P GLG1 RFWD3 TMPOP2 FA2H CTRB2 CTRB1 ENSG00000291051 KARS1
ENSG00000166848 LINC02125 AC009139.1 LINC02131 NUDT7 VAT1L MAF DYNLRB2 ENSG00000259867 CDYL2 CMC2 CENPN C16orf46 ENSG00000245059 PKD1L2 ENSG00000280182 RN7SKP190 CDH13 RNA5SP432 AC040169.4 SLC38A8 ADAD2-AS1 WFDC1 MEAK7 GSE1-AS1
IRF8 ENSG00000268804 AC092723.5 AC092723.4 AC092723.3 LINC02135 ENSG00000268754 FOXF1 FOXL1 ENSG00000289423 ENSG00000280419 AC105429.1 AC134312.1 ENSG00000289563 LOC105371401 AC138512.1 MIR5189 RNF166 CTU2 ENSG00000205018 ENSG00000261226 VPS9D1-AS1 ENSG00000198211 TUBB3 DBNDD1
NXN ENSG00000235361 SLC43A2 MIR22 AC099684.3 OVCA2 AC090617.10 ENSG00000280333 ENSG00000262810 AC090617.2 ENSG00000280280 METTL16 RAP1GAP2 RAP1GAP2-AS1 ENSG00000262903 P2RX5 P2RX5-TAX1BP3 HASPIN ATP2A3 ZZEF1 AC087292.1 ALOX15 PELP1 PELP1-DT RN7SL784P
MIR6864 MIR6865 KIF1C INCA1 ENSG00000262495 ZFP3 ZFP3-DT SMIM48 LOC339166 ENSG00000285471 LOC105371509 ENSG00000274114 ENSG00000290366 ALOX12P2 AC040977.1 BCL6B RPL7AP64 DLG4 CLDN7 ENSG00000262302 ENSG00000224647 TMEM95 AC026954.3 TNK1 ZBTB4
TNFSF13 AC016876.3 SNORA48 CD68 ATP1B2 TMEM88 ENSG00000263620 MIR4521 ENSG00000271002 CTC1 SLC25A35 ENSG00000289984 LOC124903916 RPL26 ENSG00000263809 ENSG00000288750 CCDC42 PIK3R5 PIK3R5-DT USP43 AC118755.2 ZNF18 ENSG00000289910 ARHGAP44 ARHGAP44-AS1
AC005277.2 HS3ST3B1 ENSG00000230647 LOC124903931 ENSG00000279660 AC005703.2 ZNF286A ENSG00000255104 ENSG00000237057 NCOR1 LRRC75A LOC124903940 LINC03227 AC104024.3 AC104024.4 MPRIP RASD1 MIR33B MIR6777 AL353997.2 ENSG00000267441 LGALS9C ENSG00000290659 FOXO3B ZNF286B
LOC124904114 MIR1180 ULK2 AC015726.2 AC004702.1 LINC01563 KCNJ12 TNFAIP1 IFT20 VTN SPAG5 ENSG00000227543 BLTP2 SUPT6H SDF2 RAB34 AC010761.6 MIR451B MIR451A LOC101927018 ABHD15 ANKRD13B ENSG00000263370 RNU6-920P SLC6A4
BLMH ADAP2 ENSG00000264148 ENSG00000266865 LOC107984974 MIR4724 SUZ12 AC005899.3 ZNF207 MIR632 AC079336.1 AC079336.4 ENSG00000279781 TMEM98 NLE1 SLFN5 AC022916.1 ENSG00000289211 SLFN11 SLFN12 AC015911.2 SLFN14 RASL10B CCL5 ENSG00000271013
CCL16 AC244100.2 CCL14 CCL3 CCL3L3 GGNBP2 MRM1 ENSG00000275839 NPEPPSP1 MLLT6 AC006449.2 PIP4K2B RDM1P5 RPL19 PPP1R1B PNMT GRB7 ZPBP2 CSF3 ENSG00000265799 MSL1 RPL23AP75 CCR7 KRTAP2-3 KRTAP2-4
KRTAP4-6 KRT36 KRT13 GAST JUP DNAJC7 STAT5A STAT3 CAVIN1 HSD17B1 RND2 TMEM106A ENSG00000279602 LINC00910 RNU2-4P ENSG00000288909 DHX8 SOST MPP3 MPP2 FAM215A ENSG00000267166 AC007993.2 LOC105371789 ATXN7L3-AS1
ENSG00000267750 AC005180.1 NMT1 DCAKD ARHGAP27 PLEKHM1 CRHR1 ENSG00000262879 CDC27 ITGB3 ENSG00000259753 AC068234.3 NPEPPS LRRC46 MRPL10 AC018521.6 AC018521.2 AC018521.4 ENSG00000289599 SKAP1 HOXB-AS3 HOXB6 HOXB-AS4 ENSG00000244649 LINC03057
HOXB13 GIP ENSG00000251550 RNU6-826P B4GALNT2 LINC02075 NGFR SLC35B1 AC015795.1 AC027801.4 ITGA3 PICART1 SAMD14 PPP1R9B COL1A1 ENSG00000279792 MYCBPAP AC021491.1 CACNA1G LOC101927253 AC005921.2 ANKRD40 LUC7L3 WFIKKN2 SMIM36
PCTP ENSG00000279281 CCDC182 CUEDC1 DYNLL2 DYNLL2-DT MKS1 LPO LOC105371841 TSPOAP1 MIR142HG RNF43 ENSG00000285897 ENSG00000290039 RNU1-108P RAD51C TEX14 IGBP1C SKA2 ENSG00000278863 MIR4729 TBC1D3P1-DHX40P1 LOC105371848 ENSG00000280852 LOC100996660
CHCT1 APPBP2 ENSG00000259349 ENSG00000289926 LINC02875 INTS2 TACO1 MAP3K3 LIMD2 ENSG00000279369 ENSG00000285947 CD79B AC005803.1 ENSG00000265982 CEP112 RNA5SP444 PITPNC1 LRRC37A16P SOX9 AC007639.1 COG1 CPSF4L CDC42EP4 DNAI2 AC103809.1
KIF19 CD300A ENSG00000236770 NHERF1 ENSG00000266036 MIR3615 FADS6 HID1 ATP5PD KCTD2 SUMO2 GALK1 TRIM65 AC087289.2 SRP68 GALR2 AANAT UBE2O PRCD CYGB AC015802.3 AC015802.5 SNHG16 AC015802.4 ST6GALNAC2
AC005837.4 MGAT5B AC111170.1 LOC400622 IL40 SYNGR2 ENSG00000267676 SOCS3 SOCS3-DT RN7SL236P ENSG00000289922 AC022966.1 C1QTNF1-AS1 ENGASE AC021534.1 ENPP7 ENSG00000289689 LOC124904076 AC127496.3 AC127496.2 AC127496.5 TEPSIN SLC38A10 ENSG00000279692 FSCN2
FAAP100 NPLOC4 TSPAN10 CCDC137 OXLD1 NPB SIRT7 NOTUM RAC3 GPS1 RFNG DUS1L AC132872.3 CD7 TEX19 UTS2R HEXD OGFOD3 ENSG00000279744 METRNL ENSG00000262898 AP001178.1 LOC100129774 ENSG00000262001 TMEM200C
LOC121725015 AP001021.3 ARHGAP28 ENSG00000266441 AC006566.1 GACAT2 AP005899.2 PPP4R1 ENSG00000263627 AP005271.1 AP001099.1 PIEZO2 ENSG00000263682 MIR7153 MPPE1 AP001269.4 AP005264.1 ENSG00000267199 CEP76 AP005482.2 ENSG00000267239 ENSG00000267756 AC106037.3 MIR320C1 MIB1
GATA6-AS1 GATA6 AC027449.1 ENSG00000289624 LINC02958 IMPACT AC018697.1 ENSG00000264345 ZNF521 SS18 AC090206.1 AC090506.1 DSG2 B4GALT6 AC017100.1 GAREM1 LOC112268208 NOL4 AC104985.1 AC104985.2 DTNA-AS1 AC011815.2 ZNF396 MOCOS COSMOC
MIR924HG SETBP1 ENSG00000280365 PSTPIP2 ST8SIA5 ST8SIA5-DT RNA5SP456 AC100778.1 AC100778.4 LIPG ACAA2 SCARNA17 ENSG00000252139 ENSG00000267322 HNRNPA3P16 MRO ENSG00000267402 LOC105372126 FECH ATP8B1 ENSG00000267396 ENSG00000252284 AC105094.2 TNFRSF11A AC100843.1
SERPINB8 LOC105372165 DSEL DSEL-AS1 DOK6 RTTN LOC105372180 SOCS6 LINC01910 RPS2P6 AC090415.2 CBLN2 AC090398.2 TSHZ1 ENSG00000264116 LOC107985177 AC090338.1 AC103808.1 ZNF516-AS1 MBP AC123786.3 LINC01029 ENSG00000267409 AC021594.2 AC114341.2
PARD6G MIER2 CDC34 FGF22 KISS1R CNN2 ABCA7 POLR2E EFNA2 PWWP3A AC012615.5 BTBD2 MKNK2 AC104530.1 LMNB2 LINC01775 AC092068.2 ZNF554 ENSG00000267063 ZNF556 NCLN ENSG00000279599 TEKTIP1 ENSG00000266959 ENSG00000279590
GIPC3 AC004637.1 ENSG00000289254 YJU2 ENSG00000280247 SEMA6B ENSG00000267408 DPP9-AS1 PLIN3 ARRDC5 UHRF1 MIR4747 CAPS AC104532.2 GTF2F1 ENSG00000214347 MIR6790 SH2D3A VAV1 ARHGEF18 ENSG00000267852 ZNF358 XAB2 PET100 ENSG00000268400
ENSG00000268884 ZNF414 ENSG00000267986 ZNF317 ZNF561 ZNF561-AS1 ENSG00000266950 AC020931.1 PPAN PPAN-P2RY11 ENSG00000266978 CDC37 MIR1181 ATG4D MIR199A1 CARM1 MIR6886 KANK2 ANGPTL8 DOCK6 TSPAN16 EPOR CNN1 ZNF627 ZNF69
ENSG00000286098 ZNF433 ENSG00000257355 ZNF878 ZNF20 MAN2B1 WDR83 WDR83OS ENSG00000269590 FBXW9 DNASE2 AC020934.2 KLF1 YJU2B ZSWIM4 PODNL1 DCAF15 RLN3 C19orf67 TECR MIR639 CLEC17A ADGRE3 ZNF333 ADGRE2
SLC1A6 SYDE1 NOTCH3 EPHX3 LOC124904643 AC005776.2 RASAL3 ENSG00000267609 ENSG00000267517 CIB3 KLF2 ENSG00000290070 C19orf44 CALR3 AC008764.3 NWD1 AC008737.3 RN7SL823P AC020908.3 OCEL1 BABAM1 ENSG00000269307 DDA1 NIBAN3 RPL21P130
MAP1S B3GNT3 INSL3 SLC5A5 ENSG00000279617 MPV17L2 IQCN PGPEP1 MIR3189 ELL TMEM59L CRTC1 GDF1 CERS1 ENSG00000288837 ENSG00000213999 SUGP1 MAU2 PBX4 GMIP ZNF90 ENSG00000279404 ENSG00000269107 ENSG00000283201 AC092329.4
ZNF675 ZNF276-AS1 ERVE-5 ENSG00000283403 LOC100420587 AC007786.4 PLEKHF1 CCNE1 TSHZ3 ENSG00000267662 NUDT19 ENSG00000267475 SLC7A9 RHPN2 ENSG00000267725 AC008738.6 LSM14A GPI WTIP FXYD7 LSR MAG U62631.1 MIR5196 LINC01766
RBM42 ZBTB32 U2AF1L4 ENSG00000267120 HSPB6 PROSER3 ENSG00000267786 SDHAF1 OVOL3 ZNF529 ZNF529-AS1 ZNF345 ENSG00000291239 ZNF829 ZNF568 ZNF527 ZNF607 ENSG00000267552 PPP1R14A C19orf33 ACTN4 ENSG00000267375 CAPN12 SARS2 MRPS12
FBXO17 AC011455.6 ENSG00000213926 ENSG00000290031 ENSG00000268088 LGALS14 ZNF780B TTC9B CCNP MIR641 SERTAD1 AC010271.2 SERTAD3-AS1 SHKBP1 RAB4B ENSG00000171570 AC011510.1 ENSG00000255730 ENSG00000269800 ERFL GSK3A ENSG00000279539 PAFAH1B3 PRR19 ETHE1
PINLYP CADM4 KCNN4 LYPD5 AC006213.2 ENSG00000267191 ZNF222 ENSG00000267022 ENSG00000267144 ZNF284 ZNF225-AS1 ZNF234 ENSG00000289428 ZNF233 PVR MIR8085 APOC1P1 ENSG00000224916 APOC4 CLPTM1 AC005757.1 RTN2 EML2 GIPR DMWD
RSPH6A MYPOP CCDC61 IGFL4 AC011484.1 PNMA8B CALM3 PRKD2 STRN4 HNRNPMP2 ENSG00000269014 TMEM160 C5AR2 SLC8A2 KPTN ENSG00000268061 ZNF541 AC010519.1 SULT2A1 AC011466.1 ZNF114 ENSG00000268186 FUT1 HSD17B14 AC026803.2
GYS1 RUVBL2 LHB LIN7B KASH5 LOC101928295 PRRG2 NOSIP RRAS CPT1C AC011495.3 AP2A1 IZUMO2 NAPSA AC008655.2 ENSG00000289950 JOSD2 TMEM277P LOC105372441 KLK15 KLK3 LOC100133225 ENSG00000255441 ENSG00000289967 ENSG00000269388
LINC01530 HAS1 ZNF350 ZNF615 ZNF836 ENSG00000267827 AC010320.1 ZNF610 ZNF880 ZNF528 ZNF528-AS1 ZNF83 ZNF600 ZNF816 ZNF816-ZNF321P ZNF160 ZNF415 ZNF665 NLRP12 NDUFA3 OSCAR TMC4 ENSG00000224579 LILRA4 ENSG00000213016
LILRB1 KIR2DL4 GP6 DNAAF3 LOC124904795 AC010327.7 KMT5C AC020922.4 IL11 TMEM190 AC020922.3 TMEM238 RPL28 ENSG00000279063 NAT14 ZNF524 FIZ1 ZNF865 ZNF444 ZNF667-AS1 ZNF667 ZFP28 ZFP28-DT ZNF264 AURKC
ZNF547 TRAPPC2B ENSG00000268133 ZNF548 ENSG00000269533 ZNF749 ZNF530 TPRG1LP1 ENSG00000268750 ZNF587 ZNF418 ZNF606 ZNF606-AS1 ZNF135 LOC124904784 ZNF274 ZNF8-ERVK3-1 ZNF8-DT ZNF8 ZNF837 ZNF584 RN7SL693P ENSG00000267858 ALKAL2 TMEM18-DT
AC105450.1 AC144450.1 PXDN EIPR1 ALLC SOX11 ENSG00000224128 AC108025.1 AC010729.2 ENSG00000230515 U91324.1 AC092617.1 MBOAT2 ENSG00000290023 AC093904.4 ASAP2 IAH1 ENSG00000289033 LOC101929691 ATP6V1C2 LINC01954 ENSG00000230952 AC099344.2 LOC105373429 ENSG00000239899
LOC100506405 MIR3681HG ENSG00000290030 NBAS KCNS3 RDH14 ENSG00000235911 LINC00954 WDR35 WDR35-DT RHOB ENSG00000290108 AC012065.1 ENSG00000224361 RPS13P4 UBXN2A MFSD2B SF3B6 CENPO PTRHD1 LINC01381 KIF3C CIMIP2C UCN CCDC121
GPN1 SUPT7L SLC4A1AP LINC01460 FOSL2-AS1 ENSG00000227938 AC074011.1 RNA5SP89 SPDYA AC097724.1 LCLAT1 CAPN14 ENSG00000228262 NDUFAF7 CEBPZ PRKD3 PRKD3-DT ARHGEF33 LOC375196 AC009413.2 LINC01913 LINC01914 LINC02898 PKDCC MTA3
THADA LRPPRC ENSG00000288707 PPM1B ENSG00000273106 ENSG00000285542 ENSG00000225156 CRIPT PIGF ENSG00000239332 BCYRN1 CHAC2 ENSG00000289627 EML6 CFAP36 FAM161A CCT4 TMEM17 LINC00309 ENSG00000288986 LINC02576 CEP68 RAB1A SPRED2 VTRNA2-2P
ENSG00000214533 ENSG00000226819 MEIS1 MEIS1-AS2 LINC01812 C1D CNRIP1 LINC01890 ENSG00000283586 ANTXR1 NFU1 AAK1 SMANTIS TIA1 TIMCC AC022201.2 VAX2 ATP6V1B1-AS1 PAIP2B ZNF638 EMX1 PRADC1 STAMBP ENSG00000257800 BOLA3
BOLA3-DT MOB1A AC005041.4 TLX2 LOC102724497 LOC102724482 LINC01293 TACR1 EVA1A-AS EVA1A LINC01815 ENSG00000228225 ENSG00000182814 SUCLG1 ENSG00000289076 AC022210.2 KCMF1 ENSG00000290085 TCF7L1 CAPG PARTICL VAMP5 RNF181 ENSG00000288858 C2orf68
RNU1-38P POLR1A PTCD3 MRPL35 CYTOR ENSG00000284879 ANKRD36BP2 ANKRD20A8P TEKT4 AC103563.2 ENSG00000287362 ENSG00000233275 ANKRD36C AC021188.1 ITPRIPL1 ANKRD23 SEMA4C ACTR1B ZAP70 VWA3B AC092675.1 INPP4A LINC02611 MITD1 MRPL30
